# Myeloproliferative disease

Organism: Homo sapiens
Source: Enrichr library PheWeb 2019
Set type: genes mapped to variants associated with a trait
Resource: http://pheweb.sph.umich.edu/

Genes (18):
AGO2, AKAP11, CCDC57, CFAP299, CLEC16A, COL4A1, DIO3, GPR155, HDGFL1, KIF23, PAQR5, PTPRU, RPLP1, SASH1, SP9, STXBP6, TFEC, TSPAN7
